brain small vessel disease 4
Xenopus tropicalis, Alliance of Genome Resources disease annotations

A brain small vessel disease characterized by schemic and/or hemorrhagic events in the brain that result in neurologic symptoms and deficits, progressive movement disorders, gait abnormalities, dysarthria, and cognitive decline that has material basis in homozygous or compound heterozygous mutation in the NIT1 gene on chromosome 1q23.

Identifier: DOID:0061234
Synonyms: BSVD4
Parent terms: is a autosomal recessive disease; is a brain small vessel disease
Evidence codes: IEA electronic annotation

Associated genes (1):
- nit1 (nitrilase 1): implicated via orthology, IEA based on NIT1 (Hsa)
